# rno-miR-30c-1-3p

Organism: Rattus norvegicus
Source: miRDB v6.0
Method: targets predicted by MirTarget, scored from 50 to 100; a score above 80 is most likely real

Predicted targets, score 80 to 90 (32):
- Fam117b (family with sequence similarity 117, member B)
- Pde6d (phosphodiesterase 6D)
- Atp6v0c (ATPase H+ transporting V0 subunit C)
- Atp1b4 (ATPase Na+/K+ transporting family member beta 4)
- Clic5 (CLIC family member 5)
- Mmp13 (matrix metallopeptidase 13)
- Taf5l1 (TATA-box binding protein associated factor 5 like 1)
- Osbpl7 (oxysterol binding protein-like 7)
- Ap1g1 (adaptor related protein complex 1 subunit gamma 1)
- Sesn2 (sestrin 2)
- Cyb561a3 (cytochrome b561 family, member A3)
- Tp53inp2 (tumor protein p53 inducible nuclear protein 2)
- Rnf39 (ring finger protein 39)
- Krtap16-5 (keratin associated protein 16-5)
- Ring1 (ring finger protein 1)
- Apmap (adipocyte plasma membrane associated protein)
- Arid4a (AT-rich interaction domain 4A)
- Shisa7 (shisa family member 7)
- Myh8 (myosin heavy chain 8)
- Abr (ABR activator of RhoGEF and GTPase)
- Anapc7 (anaphase promoting complex subunit 7)
- Cd226 (CD226 molecule)
- Htra3 (HtrA serine peptidase 3)
- Capn12 (calpain 12)
- Rassf7 (Ras association domain family member 7)
- Syce2 (synaptonemal complex central element protein 2)
- Mtarc1 (mitochondrial amidoxime reducing component 1)
- Chrdl1 (chordin-like 1)
- Casp9 (caspase 9)
- Slc1a4 (solute carrier family 1 member 4)
- Fem1c (fem-1 homolog C)
- Sema4g (semaphorin 4G)

Predicted targets, score 90 to 100 (11):
- Erbb4 (erb-b2 receptor tyrosine kinase 4)
- Kcnk6 (potassium two pore domain channel subfamily K member 6)
- Map4k1 (mitogen activated protein kinase kinase kinase kinase 1)
- Mme (membrane metallo-endopeptidase)
- Mtch2 (mitochondrial carrier 2)
- Pbx1 (PBX homeobox 1)
- Peli1 (pellino E3 ubiquitin protein ligase 1)
- Snapin (SNAP-associated protein)
- Spire1 (spire-type actin nucleation factor 1)
- Tshz3 (teashirt zinc finger homeobox 3)
- Tspan18 (tetraspanin 18)

Transcript models since retired from RefSeq, score 80 or more (1):
- NM_001013094
